Organism: Macaca mulatta
Source: Gene Ontology annotations
Aspect: molecular function
Evidence codes: IBA biological aspect of ancestor; ISS sequence or structural similarity

Genes annotated directly (1):
- OPRM1: enables, IBA; ISS

GO term: morphine receptor activity
Combining with morphine (17-methyl-7,8-didehydro-4,5alpha-epoxymorphinan-3,6alpha-diol), and transmitting the signal across the membrane by activating an associated G-protein.
Identifier: GO:0038047
Parent terms: is a G protein-coupled opioid receptor activity
